Paraclostridium bifermentans: curated Gene Ontology annotations
Source: UniProt-GOA
Evidence codes: EXP inferred from experiment; IDA direct assay; IMP mutant phenotype

proteolysis (biological process, GO:0006508)
- pmp1 (Paraclostridial mosquitocidal protein 1): involved in, IDA PMID:31253776

metalloendopeptidase activity (molecular function, GO:0004222)
- pmp1: enables, EXP PMID:31253776

toxin activity (molecular function, GO:0090729)
- ntnh (Non-toxic nonhemagglutinin): enables, IMP PMID:31253776
- orfX2 (Protein OrfX2): enables, IMP PMID:31253776
- pmp1: enables, IDA PMID:31253776
- orfX1 (Protein OrfX1): enables, IMP PMID:31253776
- orfX3 (Protein OrfX3): enables, IMP PMID:31253776
